chondroitin sulfate binding
Homo sapiens, Gene Ontology annotations

Binding to chondroitin sulfate, a glycosaminoglycan made up of two alternating monosaccharides: D-glucuronic acid (GlcA) and N-acetyl-D-galactosamine (GalNAc).

Identifier: GO:0035374
Parent terms: is a glycosaminoglycan binding; is a sulfur compound binding
Aspect: molecular function
Evidence codes: IDA direct assay; IEA electronic annotation; IMP mutant phenotype; ISS sequence or structural similarity

Genes annotated directly (5):
- ADGRE2 (adhesion G protein-coupled receptor E2): enables, IMP PMID:12829604
- AGRN (agrin): enables, ISS
- AMBP (alpha-1-microglobulin/bikunin precursor): enables, IDA PMID:16873769
- IMPG1 (interphotoreceptor matrix proteoglycan 1): enables, ISS
- PTN (pleiotrophin): enables, IDA PMID:26896299

Genes annotated directly: enables, ISS; IEA (5):
PTPRS, DPYSL3, RTN4R, RTN4RL1, MDK
